# congenital disorder of glycosylation Ik

Organism: Drosophila melanogaster
Source: Alliance of Genome Resources disease annotations
Evidence codes: IEA electronic annotation

A congenital disorder of glycosylation I that is characterized by severe developmental and psychomotor delay, muscular hypotonia, intractable early-onset seizures, and microcephaly and has material basis in homozygous or compound heterozygous mutation in the gene encoding beta-1,4-mannosyltransferase on chromosome 16p13.

Associated genes (1):
- Alg1 (ALG1, chitobiosyldiphosphodolichol beta-mannosyltransferase): implicated via orthology, IEA based on ALG1 (Hsa), ALG1 (Sce)

Identifier: DOID:0080563
Synonyms: ALG1-congenital disorder of glycosylation; ALG1-related condition; CDG1K; CDG Ik; CDGIk; congenital disorder of glycosylation 1k
Parent terms: is a congenital disorder of glycosylation type I; is a autosomal recessive disease
